GO term: nitric-oxide synthase binding
Species: Drosophila melanogaster
Database: Gene Ontology annotations
Description: Binding to nitric-oxide synthase.
Identifier: GO:0050998
Synonyms: NOS binding
Parent terms: is a enzyme binding
Aspect: molecular function
Evidence codes: IBA biological aspect of ancestor

Genes annotated directly (1):
- CG42673 (uncharacterized protein): enables, IBA
